microRNA set: GO0010944 negative regulation of transcription by competitive promoter binding
Species: Mus musculus
Database: miEAA, miRWalk GO mature

microRNAs (12):
- mmu-miR-103-3p
- mmu-miR-122-5p
- mmu-miR-134-5p
- mmu-miR-149-5p
- mmu-miR-15a-5p
- mmu-miR-17-5p
- mmu-miR-181a-5p
- mmu-miR-190a-5p
- mmu-miR-340-5p
- mmu-miR-425-5p
- mmu-miR-7b-5p
- mmu-miR-9-5p
